Organism: Bos taurus
Source: Gene Ontology annotations
Aspect: molecular function
Evidence codes: IBA biological aspect of ancestor; IEA electronic annotation; ISS sequence or structural similarity

Genes annotated directly (2):
- FMO5 (flavin containing dimethylaniline monoxygenase 5): enables, IEA
- FMO3 (flavin containing dimethylaniline monoxygenase 3): enables, IEA; ISS; IBA

Genes annotated directly: enables, IEA; IBA (5):
- LOC517828
- LOC100140223
- FMO2 (flavin containing dimethylaniline monoxygenase 2)
- FMO4 (flavin containing dimethylaniline monoxygenase 4)
- FMO1 (flavin containing dimethylaniline monoxygenase 1)

GO term: N,N-dimethylaniline monooxygenase activity
Catalysis of the reaction: N,N-dimethylaniline + NADPH + H+ + O2 = N,N-dimethylaniline N-oxide + NADP+ + H2O.
Identifier: GO:0004499
Synonyms: dimethylaniline monooxygenase (N-oxide-forming) activity; methylphenyltetrahydropyridine N-monooxygenase activity
Parent terms: is a oxidoreductase activity, acting on paired donors, with incorporation or reduction of molecular oxygen, NAD(P)H as one donor, and incorporation of one atom of oxygen
